Phenotype: prothoracic ventral Kolbchen vbd
Species: Drosophila melanogaster
Database: FlyBase phenotype annotations (phenotypic class, or the anatomical structure affected)
Description: Any Kolbchen (FBbt:00005199) that is part of some larval prothoracic ventral' sensory cluster (FBbt:00052124).
Identifier: FBbt:00002739
Synonyms: prothoracic ventral black dot sensillum; sh B; vk
Parent terms: is a embryonic/larval prothoracic sensillum; is a Kolbchen; part of larval prothoracic ventral' sensory cluster

Genes whose perturbation gives this phenotype (1):
- Poxn (Pox neuro): Poxn<70> PMID:11277402
